GO term: RNA nuclease activity
Species: Escherichia coli K-12
Database: Gene Ontology annotations
Description: Catalysis of the cleavage of phosphodiester bonds in chains of RNA.
Identifier: GO:0004540
Synonyms: ribonuclease activity
Parent terms: is a nuclease activity; is a catalytic activity, acting on RNA
Child terms with annotated genes: RNA endonuclease activity (27); RNA exonuclease activity (12); tRNA-specific ribonuclease activity (2); double-stranded RNA-specific ribonuclease activity (1)
Aspect: molecular function
Evidence codes: IBA biological aspect of ancestor; IDA direct assay; IEA electronic annotation; IMP mutant phenotype

Genes annotated directly (6):
- yhaV (ribosome-dependent mRNA interferase toxin YhaV): enables, IDA PMID:17706670; IEA
- rnr (RNase R): enables, IMP PMID:9603904; IEA
- rne (ribonuclease E): enables, IEA; IBA
- rng (RNase G): enables, IEA; IBA
- rnt (ribonuclease T): enables, IEA
- rnb (RNase II): enables, IEA

Further genes annotated to more specific terms (32):
casE, chpB, ghoS, hicA, higB, mazF, mqsR, nfi, orn, pnp, rbn, relE, rna, rnc, rnd, rnhA, rnhB, rnlA, rnm, rnpA, rph, sbcB, smrB, symE, tatD,
yafO, yafQ, ybeY, ydiZ, ygdG, yicC, yoeB
